Sitophilus oryzae: curated Gene Ontology annotations
Source: UniProt-GOA
Evidence codes: IC inferred by curator; IDA direct assay

extracellular region (cellular component, GO:0005576)
- CE8-1 (Pectinesterase): located in, IC PMID:16341253

pectin catabolic process (biological process, GO:0045490)
- CE8-1: involved in, IDA PMID:16341253

pectinesterase activity (molecular function, GO:0030599)
- CE8-1: enables, IDA PMID:16341253
